Organism: Rattus norvegicus
Source: PathWhiz, Enrichment Map gene sets
Note: members projected from human orthologs

Genes (14):
Ugp2 Pgm2l1 Pgm1 Gpi Hk2 Ugt2b34l1 Ugdh Pygl Amy2 Gck Gusb Gbe1 Agl Gys2

Pathway: Glycogenosis, Type VI. Hers Disease
Identifier: PW000531
